Organism: Drosophila melanogaster
Source: Alliance of Genome Resources curated wild-type expression

Genes expressed here (3):
- sNPF (short neuropeptide F precursor): (adult stage, in situ reporter) PMID:20575072
- Gr21a (Gustatory receptor 21a): (adult stage, in situ reporter) PMID:15372051; (adult stage, in situ reporter) PMID:17167414; 2 more
- Gr63a (Gustatory receptor 63a): (adult stage, in situ reporter) PMID:17167414; (adult stage, in situ reporter) PMID:17360684

Structure: antennal lobe glomerulus V
Ventrally located antennal lobe glomerulus innervated only by ipsilateral ORNs.
Identifier: FBbt:00003951
Synonyms: antennal glomerulus V; V glomerulus
Parent terms: is a adult antennal lobe glomerulus
